# ATP5A1

Organism: Homo sapiens
Source: Harmonizome dataset NURSA Protein-Protein Interactions
Set type: interacting protein
Association: protein-protein associations by co-occurrence of proteins in complexes recovered using IP-MS
Measurement: protein complex by immuno-precipitation followed by mass spectrometry

ATP synthase, H+ transporting, mitochondrial F1 complex, alpha subunit 1, cardiac muscle. This gene encodes a subunit of mitochondrial ATP synthase. Mitochondrial ATP synthase catalyzes ATP synthesis, using an electrochemical gradient of protons across the inner membrane during oxidative phosphorylation. ATP synthase is composed of two linked multi-subunit complexes: the soluble catalytic core, F1, and the membrane-spanning component, Fo, comprising the proton channel. The catalytic portion of mitochondrial ATP synthase consists of 5 different subunits (alpha, beta, gamma, delta, and epsilon) assembled with a stoichiometry of 3 alpha, 3 beta, and a single representative of the other 3. The proton channel consists of three main subunits (a, b, c). This gene encodes the alpha subunit of the catalytic core. Alternatively spliced transcript variants encoding the different isoforms have been identified. Pseudogenes of this gene are located on chromosomes 9, 2, and 16. [provided by RefSeq, Mar 2012] (NCBI Entrez Gene Database, 498)

Genes (5):
- ATP5F1B (ATP synthase F1 subunit beta)
- H4C1 (H4 clustered histone 1)
- CPS1 (carbamoyl-phosphate synthase 1)
- PHB1 (prohibitin 1)
- MYL12B (myosin light chain 12B)

Link: http://www.ncbi.nlm.nih.gov/gene/498
